Organism: Mus musculus
Source: UniBind robust binding sites (part 1 of 5)
Method: ChIP-seq peaks with a well-placed motif match, within 1000 bases of a transcription start site; from most of the collection's experiments

Genes with a site, most supported first (12673):
Rufy4, Hes6, Dennd1b, Pacc1, ENSMUSG00000112803, Gm47473, Ggt5, Agpat3, Gamt, Polr3b, ENSMUSG00000097309, Igf1, Gm47591, Gm34574, Thap2, Zfc3h1, Gck, Nsg2, Sap30l, Myo18a, Ormdl3, Mpp3, Kidins220, ENSMUSG00000113774, Atxn7l1,
Ifrd1, Hectd1, Arg2, ENSMUSG00000113776, Unc79, Smim13, Zmym2, Fbxo16, Sorbs3, Gm15941, Nrbp2, Lgals1, AU021063, Cbx5, Tfap4, 4632428C04Rik, Gm46560, Slc12a8, Mir99ahg, Rcan1, Gtpbp2, Ypel5, Lrrtm2, Gm41693, Cxxc1,
Dpp3, Stip1, Cpn1, Gm50339, Ablim1, Gm43761, ENSMUSG00000085417, Fjx1, Mapda, Lcmt2, Zmynd8, Actrt3, Gm30074, Dram2, Cept1, A530020G20Rik, Mcub, Slc31a2, ENSMUSG00000096713, Tle1, C630043F03Rik, Ccdc30, Yrdc, 1110065P20Rik, Gale,
Rap1gap, Rap1gapos, ENSMUSG00000088359, Gm43566, Gm26608, Insig1, Tyms, Zbtb49, Lyar, Limch1, Stbd1, Hnrnpdl, Arhgap24, Gm26692, ENSMUSG00000105421, Gfi1, ENSMUSG00000090030, Cdk2ap1, Mir7228, ENSMUSG00000095016, Gm15708, Stard13, Tspan12, Gm30270, Exoc4,
Nt5c3, Rtkn, ENSMUSG00000107558, Kdm5a, Chd4, Mir7045, ENSMUSG00000030337, Gm15873, Gm19345, Zfp568, Nphs1, Kirrel2, Gapdhs, Tead2, Klf13, Mir6394, Pgm2l1, Gm34821, Atg16l2, Eef2k, ENSMUSG00000110282, Rnh1, Mcf2l, BB014433, Dusp26,
Dlc1, Mtus1, Elmod2, Gm45823, Chd9, ENSMUSG00000110534, Nob1, ENSMUSG00000097812, Cbfa2t3, Neil1, Clpx, Ibtk, ENSMUSG00000103715, Gm38134, 9530059O14Rik, Fyco1, Atp6v1h, Tns1, Gm28294, ENSMUSG00000101997, Gin1, Ppip5k2, ENSMUSG00000101179, Nckap5, Tmcc2,
Gm26642, Nav1, Tmem9, Gm37045, ENSMUSG00000096851, Psen2, A130010J15Rik, Tspyl4, Frk, ENSMUSG00000111055, Dcbld1, Ube2d1, Gstt2, Mterf2, Arl1, Gm4925, Cradd, Acss3, Rpl41, Cdk2, ENSMUSG00000077457, ENSMUSG00000085762, Cwc25, Psmd3, ENSMUSG00000085955,
Btbd17, Mfsd11, Srsf2, Gm31938, Ywhaq, Gm4419, Cmpk2, Gm7008, Pcnx4, Tmem229b, Gm11376, Cep72, ENSMUSG00000089940, Rab3c, Adk, Rnase4, Ang, Tnfrsf19, Rhobtb2, Tmtc4, Selenop, Sntb1, Ptp4a3, Tef, Gm17597,
Cyb5r3, Zfp740, Pcbp2, Gspt1, Mir1945, Rimbp3, Gm16618, Alg3, Eef1akmt4, Eef1ece2, Atp13a4, Tiam1, Prdm15, B230307C23Rik, Gm50433, Zfp13, Slc25a23, Lpin2, Ttc27, Cdc42ep3, Svil, Tnfaip8, Gm37216, ENSMUSG00000043488, Syvn1,
Vegfb, Mark2, Vldlr, Sgms1, Sgms1os1, Slc16a12, Cpeb3, Slf2, Trub1, Dclre1c, Rsu1, Gm13270, Etl4, Nxph2, Miga2, Fpgs, Mpped2, Ivd, Galk2, Kif16bos, Fam110a, Gss, ENSMUSG00000085010, Lpin3, Gm11454,
Rbpjl, Pcif1, Slc35h1, Elmo2, Nfatc2, Gm5148, Fbxw7, Arhgef2, Krtcap2, Trim46, Gm15417, Psmd4, Golph3l, Gm42671, Txnip, Csf1, Gpsm2, Prmt6, ENSMUSG00000105509, Gar1, ENSMUSG00000097911, Gm12493, Ccdc171, Osbpl9, Sesn2,
Hmgn2, Asap3, C1qa, Crocc, Dnajc16, 8030423F21Rik, ENSMUSG00000088949, Shroom3, Gm37939, Pitpnm2, Gm42838, Castor2, Gm15627, Limk1, Hspb1, Gm43150, Snd1, ENSMUSG00000082036, Lncpint, 2210408F21Rik, Akr1b1, Hibadh, Fam13a, 1600020E01Rik, Lmcd1,
Tmcc1, ENSMUSG00000092625, Mgst1, Zfp607b, Lin37, Nudt19, ENSMUSG00000097509, Myh14, 1810008I18Rik, Akap13, Inppl1, Ppfibp2, Sbf2, Calca, Gm44777, Il4ra, Tbx6, Gm39090, Prss36, Scgb1c1, C330022C24Rik, Taldo1, Dhcr7, Arhgef18, Gm38414,
Palld, Mrpl34, Brme1, Cc2d1a, Gm45640, Nol3, Gm26971, Gse1, Rab4a, Rpusd4, Sir2l1, Dlat, Poglut3, Npat, Atm, Parp16, Csnk1g1, Adam10, Tmed3, Slc9a9, Slc38a3, Slc26a6, Mir6236, Gm39456, Tcaim,
Cd99l2, Fam90a1b, Apoo, Tceal9, Xkr4, Pcmtd1, Ptp4a1, Ptpn18, Gm42417, Gm37506, Rev1, Gm5099, Tbc1d8, Mrps9, Nck2, Gm18303, Gm31812, Gm28178, Mob4, Fzd5, Pnkd, Mir375, Sgpp2, Gigyf2, Gm29538,
Aqp12, Gm28536, Rnu4atac, ENSMUSG00000107722, Gm28466, Dars1, ENSMUSG00000086706, Cdk18, Gm29629, Plekha6, Ppp1r12b, Csrp1, 2810414N06Rik, Sec16b, Gm37052, Gm37809, Myoc, Myocos, ENSMUSG00000088618, Dusp12, Gm26620, Zbtb18, Fbxo28, Gm37349, Lamb3,
Plxna2, Zbtb2, Mtrf1l, Zc3h12d, Abracl, Nhsl1, Perp, Arhgap18, Ptprk, Mical1, ENSMUSG00000090708, Cep57l1, Sesn1, ENSMUSG00000111171, Gm16143, Jmjd1c, Cabcoco1, Ank3, Mrln, Gm20441, Zfp280b, Prmt2, Tspear, Cdc34, Sbno2,
Cbarp, Adat3, Scamp4, Smim44, ENSMUSG00000112613, Tmcc3, Gm48880, Gm23105, Lrrc10, Rap1b, Gm4065, Gm47582, Inhbe, Apon, Esyt1, Gm29585, Tcn2, Rhbdd3, Gm11963, Ogdh, H2az2, Rab1a, Eml6, Chac2, Npm1,
Pank3, Mgat4b, Rufy1, Zfp354b, Vdac1, Gpx3, ENSMUSG00000089280, Gm12249, Rnf187, Med9, Med9os, Specc1, Gm12298, ENSMUSG00000084567, Ntn1, Mfsd6l, Rph3al, Nxn, ENSMUSG00000087398, Vtn, Gm44787, Rad51d, ENSMUSG00000085235, Med13, Nme1,
Nme1-nme2, Spag9, Spop, ENSMUSG00000081249, Nfe2l1, Prr15l, Tbx21, Cisd3, Grb7, Smarce1, Gm52963, Krtap16-1, Dnajc7, Mlx, Smarcd2, Arsg, Mtnap1, Vcf1, Dnai2, Mif4gd, Myo15b, Erln, Itgb4, H3f3b, Wbp2,
St6galnac2, Syngr2, Gm20708, Birc5, Pgs1, P4hb, 5033421B08Rik, Ttc32, ENSMUSG00000097627, ENSMUSG00000118655, Nova1, 1810007C17Rik, Vcpkmt, ENSMUSG00000020992, ENSMUSG00000113898, Ppm1a, Mnat1, AI463170, Fntb, Churc1, Fut8, 9230116L04Rik, Gm47767, Dcaf5, ENSMUSG00000112421,
1700052I22Rik, Ttc9, Tmed10, Gm47819, Ttll5, Erg28, Tgfb3, Gm48008, Gm47139, ENSMUSG00000105998, Ppp4r4, Serpina11, ENSMUSG00000112971, Ppp2r5c, Klc1, ENSMUSG00000113830, Vmn1r207, Vmn1r217, Wrnip1, Gm47662, ENSMUSG00000114297, ENSMUSG00000114828, Nedd9, Gm33195, ENSMUSG00000097375,
Gm37238, Ninj1, Caml, ENSMUSG00000021557, Fbp2, Gm47602, Mir3074-1, Mir24-1, ENSMUSG00000113796, ENSMUSG00000086743, Gm19095, Arb2a, Adgrv1, Wdr41, Gm5086, Arhgef28, Tnpo1, Mast4, Erbin, Adamts6, AI197445, Mir1904, Mocs2, Dnase1l3, Oxsm,
Ngly1, Gm47907, Arhgef3, Prkcd, Mustn1, Gm23946, Ldb3, Wapl, ENSMUSG00000115007, A930038B10Rik, Mat1a, Gm49124, Gch1, Naa30, Gm49076, Zfp219, Gm49086, Chd8, Tox4, Rab2b, Cpap, Gjb2, Dleu2, ENSMUSG00000097997, ENSMUSG00000098626,
Fdft1, Gm5463, Fam167a, Hmbox1, Ints9, Dmtn, Lpar6, Lrch1, Tsc22d1, Kbtbd6, Slain1, ENSMUSG00000093192, ENSMUSG00000115146, Nalcn, Retreg1, Cox6c, Polr2k, Gm18092, Angpt1, Eny2, Nudcd1, Deptor, Trib1, Myc, ENSMUSG00000098308,
Mafa, Naprt, Plec, ENSMUSG00000088128, Cpsf1, Tonsl, Gcat, Gm49502, Arfgap3, Pacsin2, Chkb, ENSMUSG00000079242, Gm44502, Gm34152, Tuba1c, Dip2b, Gm49482, Cdip1, Carhsp1, ENSMUSG00000087384, Bfar, Pphln1-ps1, Fgd4, Crkl, A930003A15Rik,
ENSMUSG00000099233, Gm49598, Parl, Eif4g1, Gm49607, Gm536, Ncbp2, Ncbp2as2, Rubcn, ENSMUSG00000086324, Pla1a, Igsf11, 4932412D23Rik, Sidt1, Chodl, Gm32624, Smim11, ENSMUSG00000051297, 1810053B23Rik, Wtap, Zfp54, Rab26, ENSMUSG00000117423, Noxo1, Gfer,
Rpl3l, Igfals, Wfikkn1, Decr2, Pgap6, Arhgdig, Ergic1, Tff2, ENSMUSG00000092460, Slc29a1, Gm41584, Slc22a7, Sult1c2, Fem1a, Tincr, Tmem232, Tgif1, Dpy30, Rasgrp3, ENSMUSG00000117611, Gm19696, Epcam, Crem, Arhgap12, Gprasp3,
Dsg2, Dtna, Mapre2, Ammecr1l, Slc35a4, Apbb3, Gm29994, ENSMUSG00000118193, Fgf1, Gm50397, Kcnn2, ENSMUSG00000118002, Hsd17b4, ENSMUSG00000104521, Gramd2b, Arhgef37, Tcf4, Mapk4, Gm9925, ENSMUSG00000090451, Hsbp1l1, Gal, Chka, Grk2, Mrpl11,
Tsga10ip, Ltbp3, Vps51, Rtn3, Lgals12, Taf6l, Uqcc3, Gna14, Tjp2, Ak3, Ankrd22, Ppp1r3c, Marchf5, Entpd1, Gm6937, Dnmbp, Gm50337, Pdcd4, Gfra1, Pnliprp1, Pnliprp2, Gm37975, Dnajc1, Il1f10, Lrrc26,
Lcn12, Ajm1, Qsox2, Surf6, Cel, Med27, Plpp7, Angptl2, Ralgps1, Gsn, ENSMUSG00000085201, Upp2, Fign, Phospho2, Cfap210, ENSMUSG00000064263, ENSMUSG00000089015, Nfe2l2, E030042O20Rik, Nckap1, Ckap5, Harbi1, Atg13, Phf21a, Large2,
A930018P22Rik, Hipk3, Pin1rt1, Kif18a, Slc12a6, ENSMUSG00000096764, Cdin1, Gm13977, G630016G05Rik, ENSMUSG00000086328, Zfp106, Spg11, Gm14050, Duox2, Duoxa2, Gatm, Bcl2l11, Cds2, Dstn, Gm5535, Psmf1, Defb28, Nol4l, Gm17581, Rbm39,
Sgk2, Rnf114, Snai1, Gm14321, ENSMUSG00000087684, Pard6b, Atp9a, Gnas, Lsm14b, Slco4a1, Mrgbp, Nkain4, Gm14341, Mrps28, Tpd52, Zfp704, Slc10a5, Gm38303, Nceh1, Pld1, Gm43538, Platr4, Gm38357, Nbea, Tlr2,
Tmem131l, Trim2, Glt28d2, Gm37240, ENSMUSG00000106508, Sh3d19, Snord73b, 1700113A16Rik, ENSMUSG00000095712, Zbtb7b, Rorc, Cgn, Arnt, H4c14, Gm38227, ENSMUSG00000097299, ENSMUSG00000097539, Igsf3, Kcnd3, Kcnd3os, Inka2, Gm12524, Amy2-ps1, Dbt, Abca4,
Gm43287, Alpk1, Egf, Mir1895, Ube2d3, 4930539J05Rik, Sh3glb1, Clca3a1, Lrrc7, Plekhf2, Trp53inp1, Gm11844, Wwp1, Ubap2, Ca9, ENSMUSG00000087142, Tln1, Creb3, ENSMUSG00000088892, Sec61b, ENSMUSG00000085654, Dnajc25, Gm12594, Tnfsf15, Kdm4c,
ENSMUSG00000085482, Gm49890, Cdkn2b, Elavl2, ENSMUSG00000085835, Cdcp2, Lrp8os2, Btf3l4, Ttc39a, Gm12808, Slc6a9, Hivep3, Cited4, Gm55994, Eva1b, Gm12939, ENSMUSG00000084869, Epb41, ENSMUSG00000077323, Gm28872, Phactr4, Sytl1, Crybg2, Cela3a, Cela3b,
Rnf186, Klhdc7a, Mir2139, ENSMUSG00000086960, Dhrs3, ENSMUSG00000086606, Gm13065, Gm16079, Mxra8, Mxra8os, Ttll10, Gm13648, Akap9, Abcb4, 1700096K18Rik, ENSMUSG00000097271, Tmem129, Tacc3, Mxd4, Tnip2, Nop14, Grk4, Hgfac, Tbc1d14, Mrfap1,
Cpeb2, Gm43020, Gm43184, Gm43183, ENSMUSG00000029089, Adgra3, Gm42460, Gm43721, Klf3, Klb, 9130230L23Rik, Rbm47, Nfxl1, Uso1, Lrrc8b, Lrrc8d, ENSMUSG00000106191, Gm42161, Oasl1, Gm13822, Pptc7, Gm38102, AI480526, Vps33a, Clip1,
Gm43797, Ddx55, Ncor2, ENSMUSG00000104987, Mir3965, Cldn3, Wbscr25, Ift22, Gm43012, Mospd3, ENSMUSG00000105408, Tmem184a, Lfng, Gm43703, ENSMUSG00000084934, ENSMUSG00000090981, Fam220a, Smim10l3, Bhlha15, Cdk8, 2210417A02Rik, ENSMUSG00000106764, C1galt1, Samtor, Tspan33,
Cpa1, Chchd3, Tbxas1, Try4, Try5, Try10, Prss2, Ccdc126, Fam221a, Gm32479, ENSMUSG00000085412, Mturn, Gm28402, Ppm1k, Gm25726, Igkv8-30, Igkv8-26, Igkv6-25, Igkv8-18, Chmp3, ENSMUSG00000107406, Reg3d, Reg1, Mob1a, A430078I02Rik,
Anxa4, Kbtbd12, ENSMUSG00000097730, Gm44178, Vmn1r42, Klf15, Hdac11, Gm44002, Wnt7a, ENSMUSG00000108804, Prickle2, Gm15737, Tmf1, Brpf1, Gm43935, Tamm41, Mkrn2os, Zfand4, Depp1, Gm4651, Ptpn6, Mir8113, Tigar, 2310001H17Rik, Gm47861,
Gpr19, 2810454H06Rik, Erp27, Pik3c2g, Irag2, Leng9, Tmem238, Bbc3, Pnma8b, Hif3a, Fosb, Zfp61, Megf8, Bckdha, Exosc5, Mia, Gm21983, Sertad3, Akt2, Yif1b, Spint2, Gm44632, Sipa1l3, Kmt2b, Mir3569,
Ffar2, Pepd, Gm35611, Zfp175, Ctu1, ENSMUSG00000108783, Klk1b7-ps, Klk1b4, Klk1b5, Klk1, Josd2, Ptov1, Irf3, Gm45486, Lysmd4, 1700112J16Rik, Gm44669, Gm21057, Prss23, Rab30, ENSMUSG00000074024, Kctd14, Myo7a, Tsku, Ppme1,
C2cd3, Folr2, Stk33, 1700095J03Rik, Dennd2b, Parva, Rras2, ENSMUSG00000108650, Gm44588, Chp2, Nupr1, Zg16, Itgal, Fbxl19, Kat8, Prss8, Inpp5f, ENSMUSG00000050189, Cuzd1, ENSMUSG00000097595, Bet1l, Ric8a, Gm45785, Cracr2b, Cd151,
Gm10575, Kcnq1, ENSMUSG00000098859, ENSMUSG00000099151, Mir3105, Rps23rg1, Shcbp1, Gm15347, Gm39147, Plpp5, 2310008N11Rik, Trmt9b, Fat1, ENSMUSG00000110409, Sorbs2, Clcn3, Naf1, Armc6, Sugp2, ENSMUSG00000080058, Ifi30, ENSMUSG00000110575, Abhd8, Slc27a1, Tmem38a,
Smim7, Anapc10, Abce1, ENSMUSG00000074215, Nfix, Calr, ENSMUSG00000087685, Itfg1, Phkb, Gm45293, Ces1e, Gm15889, Adgrg1, Cmtm4, Terb1, Gm45725, Zdhhc1, Nutf2, ENSMUSG00000110586, Ctrl, Gm16156, ENSMUSG00000083734, Zfhx3, Ctrb1, Bcar1,
Mlycd, 1700016A09Rik, ENSMUSG00000088233, ENSMUSG00000089745, Smco4, Atg4d, Ilf3, Angptl8, Gramd1b, Oaf, D630033O11Rik, Treh, Mpzl2, Mpzl3, Gm48840, Tmprss4, Ttc12, Dixdc1, 2310030G06Rik, Cryab, Hspb2, Pou2af2, Cd276, ENSMUSG00000103486, Pkm,
ENSMUSG00000084913, Gm15507, Ubap1l, Aph1c, Gm17098, M5C1000I18Rik, C2cd4b, 4930509E16Rik, Wdr72, Atosa, Scg3, Gm47430, Gm47500, Gm37962, Cep63, Anapc13, Gm5627, Dag1, Cmtm8, Ss18l2, Cyp8b1, Pqbp1, Timm17b, Mospd1, Ccnq-ps1,
F8, Fundc2, Dmd, Amer1, Gjb1, Uprt, Sh3bgrl, Gm14939, Gm15201, Grpr, Tcf24, ENSMUSG00000104025, Sulf1, Tram1, Terf1, Tfap2b, Gm28415, ENSMUSG00000102650, Tsga10, Gm26805, Lipt1, Mrpl30, Mitd1, Gm23722, Rnf149,
ENSMUSG00000103106, Tpp2, Wdr75, Slc39a10, 9330175M20Rik, Osgepl1, Gtf3c3, Satb2, Maip1, Tyw5, Ppil3, Nif3l1, Gm973, Nbeal1, Mettl21a, Gm28982, Map2, Kansl1l, Gm37931, Rnf25, Stk36, Slc19a3, Rab17, Hdac4, Rnpepl1,
5033417F24Rik, Capn10, Gpr35, Mterf4, Gm28535, Ing5, Ralb, Dbi, 3110009E18Rik, Steap3, Actr3, Zranb3, R3hdm1, Slc45a3, Rbbp5, 6030442K20Rik, Zbed6, Zc3h11a, Btg2, Gm38140, Elf3, Nr5a2, Gm28501, ENSMUSG00000099808, Gm25663,
Glul, Teddm2, Mir8114, Gm9530, Cop1, Dnm3, Dcaf6, Mgst3, Nuf2, Gm7299, Igsf8, Cep170, Sdccag8, Sccpdh, Ephx1, ENSMUSG00000102234, Spata17, Gpatch2, A730013G03Rik, G0s2, 4930503O07Rik, Iyd, Ppil4, Ginm1, Stxbp5,
Heca, ENSMUSG00000111447, Ahi1, Gm33728, Taar8b, Arg1, ENSMUSG00000112758, Epb41l2, Hint3, Tube1, Fam229b, Fyn, Gm16364, Amd1, Fig4, Ak9, Afg1l, Ostm1, 1700027J07Rik, Slc35f1, Serinc1, Lims1, Spock2, Pcbd1, Hkdc1,
Ddx50, Ado, Rsph14, Gstt3, Mcm3ap, Ybey, Gm47992, Ptbp1, E130317F20Rik, Atp5f1d, Map2k2, Tektip1, Uqcc6, Txnrd1, Gm38560, Appl2, Syn3, Cfap54, ENSMUSG00000112289, E2f7, Phlda1, Cnot2, Wif1, ENSMUSG00000111926, D930020B18Rik,
Mon2, Slc16a7, Cdk4, Shmt2, Naca, Atp5f1b, ENSMUSG00000111947, Timeless, Cs, Coq10a, Zc3h10, Mir6917, Cd63, Bloc1s1, ENSMUSG00000087111, Rnf185, 8430429K09Rik, Smtn, Tbc1d10a, Xbp1, Urgcp, Dbnl, Tmed4, Hus1, Sec61g,
C1d, Sertad2, Ahsa2, Dema1, Mtif2, Sptbn1, Gm8098, Wwc1, Thg1l, Cyfip2, Tbc1d9b, Zfp454, Gm39822, Skp1, Tcf7, Aff4, Rapgef6, Gm2a, Sh3bp5l, Zfp672, Cfap144, 2810021J22Rik, Snap47, Jmjd4, Flcn,
ENSMUSG00000087249, Gm12714, Drg2, Dhrs7b, Ncor1, Snord49b, Snord49a, 2410006H16Rik, Trim16, ENSMUSG00000086677, Hs3st3b1, Stx8, Cfap52, Myh10, Cd68, Slc16a13, Pld2, Mink1, Mybbp1a, Wdr81, Timm22, Abr, Ssh2, Tlcd1, Mir7653,
Utp6, Rnf135, Ggnbp2, Chct1, Bcas3os2, Brip1, Brip1os, Tubd1, Rps6kb1, Vmp1, Ptrh2, Dynll2, Mmd, B230206L02Rik, Ankrd40, Pdk2, Slc35b1, Gm29477, Atp5mc1, Gm11537, Cdk5rap3, D030028A08Rik, Srcin1, Snora21, Rpl23,
Fbxl20, Mien1, Rara, Krt23, Gm14180, Krtap9-21, Acly, Cnp, Ezh1, Rpl27, Vat1, Rnd2, Tmem101, Ubtf, Eftud2, Dnaaf19, Kansl1, Mettl2, Map3k3, Snord104, Gm22711, ENSMUSG00000105884, 1810010H24Rik, ENSMUSG00000080530, Wipi1,
1700092K14Rik, Fads6, Otop3, Mrpl58, Jpt1, Grb2, Caskin2, Llgl2, Smim5, Galk1, Sphk1, Rhbdf2, Cant1, Gm11752, Pycr1, Asxl2, 1110002L01Rik, Dnmt3a, Mfsd2b, Ldah, ENSMUSG00000112694, Cyria, Platr19, Lpin1, Cpsf3,
ENSMUSG00000062352, Sntg2, Lsmem1, ENSMUSG00000113420, Pnpla8, Ppp2r3c, Prorp, Nfkbia, Sstr1, Trappc6b, Cdkl1, Frmd6, ENSMUSG00000113900, Dhrs7, Gm8075, Gm11042, ENSMUSG00000113031, Rhoj, Zbtb1, Zbtb25, Plekhg3, Mir5135, Atp6v1d, Eif2s1, Erh,
Slc39a9, Acot2, Rnf113a2, Adck1, Gm5655, Tshr, Ston2, Spata7, Foxn3, Kcnk13, Gm10433, Gm48296, Tc2n, Gm47980, Gm19605, Ckb, Pld4, Crip2, Ncapg2, D430020J02Rik, Macc1, Gdi2, Tasor2, Wdr37, Gm48374,
Idi1, Gm48574, Edaradd, ENSMUSG00000082396, H4c3, Slc17a4, Aldh5a1, ENSMUSG00000086448, Ripk1, Serpinb6a, Prpf4b, ENSMUSG00000113170, Gm48570, Hivep1, Phactr1, Tpmt, Kdm1b, Spin1, Cks2, Gadd45g, Rnf44, Pcbd2, Klhl3, ENSMUSG00000114452, Dapk1,
Mir27b, Mir23b, Cdc14b, Cdk20, ENSMUSG00000113696, Uqcrb, Ramacl, Zfp759, Ice1, Mctp1, Zfyve16, Homer1, Pde8b, Zbed3, Enc1, ENSMUSG00000051723, Gtf2h2, Marveld2, Cdk7, Gm54655, Pik3r1, Nln, Sgtb, Trappc13, Trim23,
Shld3, Elovl7, Pde4d, Setd9-ps, Gm15287, Slc38a9, Ccno, Itga1, Gm49395, Nnt, ENSMUSG00000116207, Kctd6, Atxn7, Top2b, Saysd1, Anxa7, Usp54, ENSMUSG00000099966, Kat6b, Samd8, A430057M04Rik, Cacna1d, Tkt, Pbrm1, Gnl3,
3425401B19Rik, Gm28651, Syt15, Gm49024, Ghitm, Fermt2, Ddhd1, Mir5131, Atg14, Ktn1, Gm49302, Ttc5, Parp2, Rpph1, Tep1, Gm26782, Gm43766, Bcl2l2, Gm20521, Zfhx2, Gm48449, Gm49417, Slc39a14, Fndc3a, Rb1,
Lcp1, ENSMUSG00000089733, Slc25a30, Diaph3, Abcc4, Rimoc1, Gm2093, Tars1, Mtmr12, Dap, Ropn1l, Gm49208, Gm49077, Oxr1, ENSMUSG00000097232, ENSMUSG00000097805, 4930548G14Rik, ENSMUSG00000115200, Tyw2, ENSMUSG00000097493, ENSMUSG00000091412, Gm10362, Ly6e, Gsdmd, Arhgap39,
Rpl8, 1110038F14Rik, ENSMUSG00000086467, Mfng, Gga1, Triobp, Pla2g6, Gtpbp1, Dnal4, Adsl, ENSMUSG00000080527, Ccdc134, ENSMUSG00000116338, 5031439G07Rik, Upk3a, Gm49523, Cdpf1, Ttc38, Trmu, Gm49548, Gramd4, Rabl2, Ano6, ENSMUSG00000092978, Arid2,
Ccnt1, ENSMUSG00000091050, Tuba1b, Gpd1, Atf1, Cela1, Gm49499, Krt80, Mir1941, Calcoco1, Zfp174, Nmral1, Mrtfb, Ntan1, ENSMUSG00000099314, Cep20, Snai2, Pkp2, Dnm1l, Top3b, Gm49595, Ccdc116, Ydjc, Arvcf, ENSMUSG00000092957,
Klhl24, Vps8, Etv5, Rfc4, ENSMUSG00000116733, A230028O05Rik, Atp13a3, Xxylt1, Fyttd1, Pdia5, Slc49a4, Hspbap1, Kpna1, Wdr5b, Eaf2, Golgb1, Gm49599, Atg3, Slc35a5, Phldb2, Plcxd2, Alcam, Cep97, Rpl24, Gm28037,
Pcnp, Gm25986, Stx19, Cggbp1, Vgll3, Mrpl39, ENSMUSG00000098604, Ltn1, Cryzl1, ENSMUSG00000097139, ENSMUSG00000116846, Ets2, Igsf5, Gm49948, Tfb1m, 1700102H20Rik, Arid1b, Tulp4, Rsph3a, Gm1604a, Sft2d1, 4930506C21Rik, Gm49987, Prkn, Pacrg,
Gm49959, Afdn, Wdr27, 1600012H06Rik, ENSMUSG00000116851, Psmb1, Lnpep, Zfp51, Gm49691, Zfp948, Zfp943, Zfp942, Zfp946, Zfp213, Gm49092, Bicdl2, Pkmyt1, ENSMUSG00000117488, Pkd1, Tsc2, Nthl1, Zfp598, Tbl3, Ndufb10, Clcn7,
Luc7l, Uqcc2, ENSMUSG00000086485, Taf11, Anks1, Gm49874, ENSMUSG00000117007, ENSMUSG00000067575, BC004004, Mtch1, Rnf8, ENSMUSG00000098374, ENSMUSG00000117376, Zfand3, Gm50019, Gm50242, ENSMUSG00000013562, Cyp4f17, Cyp4f40, Gm50050, Cyp4f14, Zbtb12, Mir6975, Dhx16, Cd2ap,
ENSMUSG00000117011, Rcan2, Enpp5, Hsp90ab1, Mrps18a, Mir6976, Stap2, Micos13, Dus3l, Crb3, Gpr108, Vav1, AU016765, Twsg1, ENSMUSG00000097282, Fam98a, Gm50087, Cdkl4, Abcg8, Prepl, Camkmt, Srbd1, Rhoq, Socs5, Calm2,
Epc1, Rab18, Osbpl1a, Gm29992, Gm50097, Taf4b, Dsc2, ENSMUSG00000086287, Zfp397, Proc, Epb41l4a, Pkd2l2, Ankhd1, Gm15333, Mcc, A930012L18Rik, Trim36, Lmnb1, Marchf3, Rps14, Nedd4l, Sec11c, Gm9926, Impa2, Psmg2,
Cep76, Poli, Mbd1, A330094K24Rik, Haus1, Setbp1, ENSMUSG00000100430, Zfp407, Cyb5a, Mrpl21, Ighmbp2, Ppp6r3, 1810055G02Rik, Gm36608, Ndufv1, Cabp2, Pitpnm1, Top6bl, Bbs1, LOC132660285, Eif1ad, Banf1, Malat1, Arl2, Ppp2r5b,
Ppp1r14b, Nudt22, Trpt1, Ganab, Tmem216, Pepf, Prpf19, Mrpl16, Patl1, Psat1, Gda, Gm50378, ENSMUSG00000100075, Atad1, Hectd2, ENSMUSG00000069554, ENSMUSG00000097740, Lcor, Entpd7, Cutc, Cox15, Kcnip2, Fbxl15, As3mt, Sh3pxd2a,
Slk, 1700054A03Rik, ENSMUSG00000097636, 1810035K13Rik, Zfp950, Frmd4a, Usp6nl, Il15ra, Mrc1, Cacnb2, Gm13344, ENSMUSG00000056329, ENSMUSG00000098575, Arhgap21, Gm13375, Acbd5, Hnmt, Pnpla7, Paxx, ENSMUSG00000083043, Tmem250, Dnlz, ENSMUSG00000086779, Rexo4, Cacfd1,
Adamtsl2, Gm25541, Gm13421, Rxra, Ttf1, Prrt1b, Coq4, Trub2, Dync2i2, Ptpa, Usp20, Abl1, Slc25a25, Gm13412, Cdk9, Mir2861, Mir3960, Ggta1, Dab2ip, Morn5, Ndufa8, Rabgap1, Nek6, Nr6a1, Scai,
Ppp6c, Orc4, Mbd5, Lypd6, Acvr1c, Rbms1, ENSMUSG00000109667, Itga6, Pdk1, Neurod1, Dusp19, Ctnnd1, Psmc3, Gm13778, Acp2, ENSMUSG00000086206, 4631405J19Rik, Tspan18, Gm13807, Cat, Nat10, Nop10, Emc4, Katnbl1, Emc7,
Scg5, Dph6, Gm13972, Eif2ak4, Bmf, Ccdc9b, Tmem87a, Ganc, Pdia3, Catsper2, Wdr76, Mfap1a, Gm14021, Frmd5, Sord, Spata5l1, Trpm7, Kcnip3, Tmem87b, Cenpb, Shld1, Tmx4, Gm36967, Mkks, Slx4ip,
Gm56450, Rbbp9, Sec23b, A930019D19Rik, Gzf1, Napb, Cst3, Csnk2a1, H13, Mylk2, ENSMUSG00000079001, E2f1, Rpl5-ps2, Pigu, Gm15557, Cep250, Src, Zhx3, Gm16751, ENSMUSG00000085274, Stau1, Znfx1, Zfas1, Gm25878, ENSMUSG00000098430,
Ube2v1, Gm52960, ENSMUSG00000103662, Pfdn4, Gm16796, Aurka, Cstf1, Gm17180, Ppdpf, Zgpat, Arfrp1, Abhd16b, Dnajc5, Uckl1os, Polr3k, ENSMUSG00000096384, Pkia, Pag1, Fabp5, Chmp4c, Hps3, Tbl1xr1, Mecom, Gm38066, Mynn,
Anxa5, 1810062G17Rik, Mir7009, Jade1, Noct, Elf2, ENSMUSG00000103454, Schip1, Trim59, Ppm1l, ENSMUSG00000090941, Nmd3, Bche, ENSMUSG00000096400, Serpini2, Rapgef2, Etfdh, 4930579G24Rik, Tmem144, Mnd1, Fcrl1, Smg5, ENSMUSG00000096792, Adar, Ube2q1,
4632404H12Rik, Jtb, Dennd4b, Ints3, Npr1, BC021767, ENSMUSG00000085956, Vps72, Cdc42se1, Mllt11, Gm42578, Tars2, Gm42743, Gm20628, H2bc18, ENSMUSG00000064796, Terc, Polr3gl, Lrig2, ENSMUSG00000105659, Lrif1, A630076J17Rik, Slc16a4, Gstm5, 4933431E20Rik,
Ampd2, Gm43099, Sars1, Wdr47, Prpf38b, Amy2b, Cdc14a, Rtca, Gm42777, Snora24, ENSMUSG00000104960, Gm43009, Ap1ar, Gm43653, Ostc, Arhgef38, ENSMUSG00000106130, Slc39a8, Ppp3ca, Trmt10a, Mttp, Gm43723, Bmpr1b, Lmo4, Ssx2ip,
Zzz3, Acadm, Wls, Tmem68, Tgs1, Chchd7, Ubxn2b, Gm11837, Ripk2, Parail, Ccnc, Ankrd6, C9orf72, ENSMUSG00000084828, Tzmp1, Topors, Smu1, Il11ra1, Stoml2, Unc13b, Arhgef39, Trmt10b, ENSMUSG00000085876, Tdrd7, Alg2,
Nr4a3, Erp44, Invs, Plppr1, Mexis, D630039A03Rik, Txn1, Ecpas, Zkscan16, Alad, Atp6v1g1, Rasef, ENSMUSG00000085034, Lurap1l, Snapc3, Psip1, Plin2, Caap1, 0610025J13Rik, Atg4c, Alg6, Mier1, Plpp3, Pars2, Acot11,
Dio1, Ndc1, Scp2, Txndc12, Mir761, Ttc39aos1, Rnf11, Cmpk1, Tspan1, Gpbp1l1, Urod, Hectd3, St3gal3, Tmem125, Scmh1, Exo5, Bmp8a, Inpp5b, Mtf1, Dnali1, Snip1, Med18, Wdtc1, Sfn, Man1c1,
Clic4, Lypla2, ENSMUSG00000085833, Pink1, ENSMUSG00000098364, Ubxn10, Mrto4, Emc1, Aldh4a1, Arhgef10l, Gm13031, Zbtb17, ENSMUSG00000048406, H6pd, ENSMUSG00000085097, Gm13133, Ccnl2, Gm16008, Pex1, Rbm48, Dmtf1, Gm29254, ENSMUSG00000106269, Agap3, Abcf2,
Prkag2, ENSMUSG00000106229, Agbl5, Abhd1, Cad, Eif2b4, Snx17, Pisd, Slc5a1, Ctbp1, Rnf4, Sh3tc1, Sorcs2, Wfs1, Gm42552, Cc2d2a, Gm42555, Prom1, ENSMUSG00000072962, Gm42966, Pgcka1, Gm43837, Gm43323, Slain2, Usp46,
Gm28865, Ppat, Paics, Polr2b, Noa1, Rufy3, Btc, Parm1, Rchy1, Thap6, Cdkl2, Septin11, Gm43173, ENSMUSG00000089809, Coq2, ENSMUSG00000106586, Slc10a6, Cdc7, Tmem175, Gak, ENSMUSG00000072762, A430073D23Rik, Zfp605, Fbrsl1, Gm42596,
Chek2, Hscb, Gm43246, Gm42797, Ssh1, Mlec, Cabp1, Cox6a1, ENSMUSG00000107288, Rpl6, Gm26205, Hectd4, Gm43571, Arpc3, Kdm2b, Orai1, ENSMUSG00000106555, Gm42907, Tctn2, Gm42633, Ran, Nipsnap2, Sumf2, Nupr2, Gusb,
Gm42884, Mlxipl, Baz1b, Lrwd1, Alkbh4, 4933404O12Rik, Lrch4, Cops6, Cnpy4, Taf6, Gpc2, Stag3, Gm43720, Zfp157, Mrm2, Nudt1, Snx8, Brat1, Radil, Trrap, Arpc1a, Arpc1b, Slc46a3, Slc7a1, Gm15409,
ENSMUSG00000108207, Gm42791, 5930430L01Rik, Gm43152, Fry, ENSMUSG00000097321, Umad1, Tmem106b, Foxp2, St7, Wasl, Tmem229a, Gm37728, Bpgm, Cald1, Atp6v0a4, Ift56, Luc7l2, Mrps33, Ssbp1, Gm4744, Prss3, Prss1, Trbj2-1, Trbj2-2,
Trbd2, Trbj2-3, Trbj2-4, Trbj2-5, Trbj2-7, Trbj2-6, Cul1, ENSMUSG00000052241, Rny1, Zfp775, Tmem176a, Tmem176b, Osbpl3, Ggct, Herc3, Gadd45a, E230016M11Rik, Igkv8-24, Gm43218, Rnf103, Reg2, Pcgf1, Dctn1, Tet3, B230319C09Rik,
Actg2, Tprkb, Nat8f1, 4930553P18Rik, Pcyox1, Gm44292, Ruvbl1, ENSMUSG00000097693, 1810044D09Rik, Tmem43, Chchd4, ENSMUSG00000045095, Suclg2, Arl6ip5, Foxp1, Cntn6, Thumpd3, Gm43868, Emc3, Fancd2, Gm43912, Ghrl, Raf1, ENSMUSG00000107994, Mbd4,
Ift122, Gm45083, Hnrnpf, Gm43863, Rasgef1a, Zfp9, Lrtm2, Gm44124, Usp18, Phc1, C1rl, Zfp384, Iffo1, Parp11, Gabarapl1, ENSMUSG00000097675, Atf7ip, Gm44140, Itpr2, Tmtc1, Tsen34, Mboat7, Ttyh1, Zfp524, Fiz1,
Gm44973, Zfp28, Napa, Dhx34, Dact3, 9330104G04Rik, Psg16, Gm44658, Igsf23, Smg9, Cic, Pafah1b3, Snrpa, Actmap, Sertad1, Supt5, Samd4b, Map4k1, Eif3k, Zfp74, ENSMUSG00000063623, Usf2, Hpn, Pdcd2l, Gpi1,
Gm12758, ENSMUSG00000086526, AI987944, Gm17102, Zfp788, 1700008O03Rik, Vrk3, Zfp473, Cpt1c, Nosip, Prrg2, Tulp2, Gm45808, Bcat2, Fut1, Fut2b, Gm5331, Uevld, Gm2788, E030018B13Rik, 6030442E23Rik, Gm44552, Gm44686, ENSMUSG00000108460, Gm45206,
Ttll13, Blm, Pde8a, Homer2, Fzd4, Picalm, Pcf11, Clns1a, Rsf1os2, Gdpd5, Gm15635, Mrpl48, Anapc15, Numa1, Trim6, Arfip2, ENSMUSG00000089847, Gm45799, Gm44773, Rnf141, Zbed5-ps, Nucb2, ENSMUSG00000108303, Gp2, Uqcrc2

Transcription factor: Ptf1a (pancreas specific transcription factor, 1a)
